Organism: Homo sapiens
Source: Gene Ontology annotations
Aspect: biological process
Evidence codes: IBA biological aspect of ancestor; IC inferred by curator; IDA direct assay; IEA electronic annotation; NAS non-traceable author statement

Genes annotated directly (8):
- IL2RG (interleukin 2 receptor subunit gamma): involved in, IDA PMID:8128231; NAS PMID:9843216
- JAK1 (Janus kinase 1): involved in, IC PMID:20974963
- STAT5A (signal transducer and activator of transcription 5A): involved in, IDA PMID:20974963
- JAK3 (Janus kinase 3): involved in, IDA PMID:9182906
- IL7R (interleukin 7 receptor): involved in, IDA PMID:8128231; NAS PMID:9843216; IBA
- IL7 (interleukin 7): involved in, IDA PMID:25870237; NAS PMID:9843216; IBA
- TSLP (thymic stromal lymphopoietin): involved in, IDA PMID:11480573
- STAT1 (signal transducer and activator of transcription 1): involved in, IDA PMID:29202461

Complexes and other annotated entities (2):
- Interleukin-7 sIL7RA-IL2RG receptor-ligand potentiating complex: involved in, IEA
- Interleukin-7 mIL7R-IL2RG receptor-ligand signalling complex: involved in, NAS PMID:9843216

GO term: interleukin-7-mediated signaling pathway
The series of molecular signals initiated by interleukin-7 binding to its receptor on the surface of a cell, and ending with the regulation of a downstream cellular process, e.g. transcription.
Identifier: GO:0038111
Synonyms: IL-7-mediated signaling pathway; interleukin-7-mediated signalling pathway
Parent terms: is a cytokine-mediated signaling pathway; part of cellular response to interleukin-7
